microRNA set: Camk2b
Species: Mus musculus
Database: miEAA, NPInter mature

microRNAs (5):
mmu-miR-3064-5p mmu-miR-193b-3p mmu-miR-149-5p mmu-miR-193a-3p mmu-miR-3085-3p
